Organism: Rattus norvegicus
Source: miEAA, GO Annotations indirect mature

microRNAs (1):
- rno-miR-139-5p

microRNA set: acrosome assembly (GO:0001675)
